Organism: Candidozyma auris
Source: Gene Ontology annotations
Aspect: molecular function
Evidence codes: IEA electronic annotation

Genes annotated directly (1):
- B9J08_004158: enables, IEA

GO term: riboflavin binding
Binding to riboflavin.
Identifier: GO:1902444
Parent terms: is a anion binding; is a heterocyclic compound binding
